# double-strand break repair via homologous recombination

Organism: Aspergillus nidulans FGSC A4
Source: Gene Ontology annotations
Aspect: biological process
Evidence codes: IBA biological aspect of ancestor; IEA electronic annotation; IMP mutant phenotype

The error-free repair of a double-strand break in DNA in which the broken DNA molecule is repaired using homologous sequences. A strand in the broken DNA searches for a homologous region in an intact chromosome to serve as the template for DNA synthesis. The restoration of two intact DNA molecules results in the exchange, reciprocal or nonreciprocal, of genetic material between the intact DNA molecule and the broken DNA molecule.

Genes annotated directly (4):
- ANIA_00228 (MCM DNA helicase complex subunit MCM6): involved in, IEA
- ANIA_01237 (recombinase RAD51): involved in, IEA | acts upstream of or within, IMP PMID:11212926
- ANIA_02214 (WD40 repeat domain-containing protein): involved in, IEA
- mus81: involved in, IEA

Genes annotated directly: involved in, IBA (18):
ANIA_06261 ANIA_08742 ANIA_01245 ANIA_00582 ANIA_04789 ANIA_10415 ANIA_04432 ANIA_06616 ANIA_03372 ANIA_03062 slx1 ANIA_00855 ANIA_06827 ANIA_10017 ANIA_08713 ANIA_05483 ANIA_07423 ANIA_05092

Genes annotated directly: involved in, IBA; IEA (6):
ANIA_02087 radC ANIA_00103 ANIA_10322 ANIA_10240 ANIA_00556

Further genes annotated to more specific terms (22):
- adaB (chromatin-binding transcription regulator ADA2)
- ANIA_00598 (CENP-S family protein)
- ANIA_00872 (DNA replication initiation factor CDC45)
- ANIA_01221 (uncharacterized protein)
- ANIA_02491 (MCM DNA helicase complex subunit MCM2)
- ANIA_02739 (DEAD/DEAH box helicase)
- ANIA_03450 (serine/threonine protein kinase CDC7)
- ANIA_05992 (mini-chromosome maintenance complex protein 7)
- ANIA_06070 (MCM DNA helicase complex subunit MCM4)
- ANIA_06728 (uncharacterized protein)
- ANIA_07465 (kleisin alpha)
- ANIA_07499 (putative sister chromatid cohesion protein Mis4)
- ANIA_07994 (MCM DNA helicase complex subunit MCM5)
- ANIA_09092 (uncharacterized protein)
- ANIA_10145 (putative DNA repair protein (Rad57))
- ANIA_10181 (uncharacterized protein)
- ANIA_10497 (MCM DNA helicase complex subunit MCM3)
- ANIA_10677 (DNA-dependent ATPase RAD54)
- mph1 (3'-5' DNA helicase)
- psf1
- psf2 (DNA replication protein PSF2)
- sld5 (putative GINS DNA replication complex subunit Sld5)

Identifier: GO:0000724
Synonyms: HDR; homologous recombinational repair; homology-directed repair; HRR; Rad51-dependent recombinational repair; Rhp51-dependent recombinational repair
Parent terms: is a recombinational repair; is a double-strand break repair
Child terms with annotated genes: double-strand break repair via break-induced replication (14); double-strand break repair via synthesis-dependent strand annealing (10); replication-born double-strand break repair via sister chromatid exchange (4)
